Cell type: Regulatory T(Treg) cell, Vocal cord, Laryngeal Squamous Cell Carcinoma
Species: Homo sapiens
Database: CellMarker 2.0
Cell Ontology: CL:0000815
Papers: Cellular heterogeneity landscape in laryngeal squamous cell carcinoma. International journal of cancer 2020 (PMID 32638385)
Tissue: Vocal cord
Condition: Laryngeal Squamous Cell Carcinoma

Marker genes (1):
- FOXP3 (forkhead box P3): experiment (PMID 32638385)
